# Methylated-Diferentially Expressed Genes

Organism: Homo sapiens
Source: Enrichr library Enrichr Users Contributed Lists 2020
Set type: gene lists contributed by users
Resource: https://maayanlab.cloud/Enrichr

Genes (79):
- ACTL6A (actin like 6A)
- ALAS2 (5'-aminolevulinate synthase 2)
- ALDH18A1 (aldehyde dehydrogenase 18 family member A1)
- ANKRD11 (ankyrin repeat domain 11)
- AP1M1 (adaptor related protein complex 1 subunit mu 1)
- ARHGEF19 (Rho guanine nucleotide exchange factor 19)
- ARPC3 (actin related protein 2/3 complex subunit 3)
- BAG1 (BAG cochaperone 1)
- BET1 (Bet1 golgi vesicular membrane trafficking protein)
- CCDC47 (coiled-coil domain containing 47)
- CDC20 (cell division cycle 20)
- CDC26 (cell division cycle 26)
- CDCA8 (cell division cycle associated 8)
- CDKN2A (cyclin dependent kinase inhibitor 2A)
- CDKN2B (cyclin dependent kinase inhibitor 2B)
- CFHR1 (complement factor H related 1)
- CFHR2 (complement factor H related 2)
- CHCHD3 (coiled-coil-helix-coiled-coil-helix domain containing 3)
- CITED4 (Cbp/p300 interacting transactivator with ED-rich tail 4)
- CLDN9 (claudin 9)
- CLEC4D (C-type lectin domain family 4 member D)
- CSNK1G1 (casein kinase 1 gamma 1)
- CSTF3 (cleavage stimulation factor subunit 3)
- CYP4F3 (cytochrome P450 family 4 subfamily F member 3)
- DLST (dihydrolipoamide S-succinyltransferase)
- DSC1 (desmocollin 1)
- DUSP22 (dual specificity phosphatase 22)
- DYM (dymeclin)
- ECD (ecdysoneless cell cycle regulator)
- ENTPD8 (ectonucleoside triphosphate diphosphohydrolase 8)
- EXOSC5 (exosome component 5)
- ILKAP (ILK associated serine/threonine phosphatase)
- ITGBL1 (integrin subunit beta like 1)
- LAT2 (linker for activation of T cells family member 2)
- LIG3 (DNA ligase 3)
- LIMK1 (LIM domain kinase 1)
- LMAN2L (lectin, mannose binding 2 like)
- LMNA (lamin A/C)
- LRFN3 (leucine rich repeat and fibronectin type III domain containing 3)
- LRRC14 (leucine rich repeat containing 14)
- MARCKS (myristoylated alanine rich protein kinase C substrate)
- MRPL22 (mitochondrial ribosomal protein L22)
- NDRG3 (NDRG family member 3)
- NFS1 (NFS1 cysteine desulfurase)
- OR2W1 (olfactory receptor family 2 subfamily W member 1)
- OSBPL6 (oxysterol binding protein like 6)
- PCDHGA12 (protocadherin gamma subfamily A, 12)
- PRKCSH (PRKCSH beta subunit of glucosidase II)
- PRKDC (protein kinase, DNA-activated, catalytic subunit)
- PRMT1 (protein arginine methyltransferase 1)
- PRODH (proline dehydrogenase 1)
- PTBP1 (polypyrimidine tract binding protein 1)
- RETNLB (resistin like beta)
- RNASET2 (ribonuclease T2)
- RPN2 (ribophorin II)
- SMAD1 (SMAD family member 1)
- SMARCA4 (SWI/SNF related BAF chromatin remodeling complex subunit ATPase 4)
- SNF8 (SNF8 subunit of ESCRT-II)
- SNRPC (small nuclear ribonucleoprotein polypeptide C)
- SNRPD2 (small nuclear ribonucleoprotein D2 polypeptide)
- SNRPN (small nuclear ribonucleoprotein polypeptide N)
- SNURF (SNRPN upstream open reading frame)
- SPAG5 (sperm associated antigen 5)
- SYNGR1 (synaptogyrin 1)
- TAF11 (TATA-box binding protein associated factor 11)
- TAF15 (TATA-box binding protein associated factor 15)
- TMC6 (transmembrane channel like 6)
- TMEM101 (transmembrane protein 101)
- TOM1 (target of myb1 membrane trafficking protein)
- TRIM31 (tripartite motif containing 31)
- TYMS (thymidylate synthetase)
- U2AF2 (U2 small nuclear RNA auxiliary factor 2)
- UBA52 (ubiquitin A-52 residue ribosomal protein fusion product 1)
- WDR37 (WD repeat domain 37)
- WHR1 (winged helix repair factor 1)
- XPNPEP1 (X-prolyl aminopeptidase 1)
- XRCC5 (X-ray repair cross complementing 5)
- YIPF5 (Yip1 domain family member 5)
- ZNF354C (zinc finger protein 354C)
